protein localization to heterochromatin
Rattus norvegicus, Gene Ontology annotations

Any process in which a protein is transported to, or maintained at, a part of a chromosome that is organized into heterochromatin.

Identifier: GO:0097355
Synonyms: protein localisation to heterochromatin
Parent terms: is a protein localization to chromatin
Child terms with annotated genes: protein localization to pericentric heterochromatin (1)
Aspect: biological process
Evidence codes: IBA biological aspect of ancestor; IEA electronic annotation; ISO sequence orthology

Genes annotated directly (4):
- Cbx5 (chromobox 5): involved in, ISO
- Pphln1 (periphilin 1): involved in, ISO
- Pphln1-ps1 (periphilin 1, pseudogene 1): involved in, IBA
- Tasor (transcription activation suppressor): involved in, IBA; IEA; ISO

Further genes annotated to more specific terms (1):
Jarid2
